cataract
Homo sapiens, Harmonizome dataset HPO Gene-Disease Associations

Partial or complete opacity of the crystalline lens of one or both eyes that decreases visual acuity and eventually results in blindness. Some cataracts appear in infancy or in childhood, but most develop in older individuals. (Sternberg Diagnostic Surgical Pathology, 3rd ed.). Partial or complete opacity of the crystalline lens of one or both eyes that decreases visual acuity and eventually results in blindness. Some cataracts appear in infancy or in childhood, but most develop in older individuals. (Sternberg Diagnostic Surgical Pathology, 3rd ed.)|Partial or complete opacity on or in the lens or capsule of one or both eyes, impairing vision or causing blindness. The many kinds of cataract are classified by their morphology (size, shape, location) or etiology (cause and time of occurrence). (Dorland, 27th ed) (Experimental Factor Ontology, EFO_0001059)

Link: http://compbio.charite.de/hpoweb/showterm?id=HP:0000518
Set type: phenotype
Association: gene-phenotype associations by mapping disease genes to disease phenotypes
Measurement: association by data aggregation

Genes (478):
ABCA12 ABCA4 ABCD3 ABHD12 ABHD5 ACTB ADAMTS10 ADAMTS18 ADAMTSL4 ADGRV1 AGA AGK AIPL1 AIRE AKT1 ALDH18A1 ALG2 ALG8 ALMS1 ALX3 AMER1 AP1S1 ARHGAP31 ARID1A ARID1B
ARL2BP ARL6 ARSL ARVCF ATOH7 ATP8A2 B3GALNT2 B3GLCT B3GNT1 B4GALNT1 B9D1 B9D2 BAZ1B BBS1 BBS10 BBS12 BBS2 BBS4 BBS5 BBS7 BBS9 BCOR BCS1L BDNF BEST1
BFSP1 BFSP2 BMP4 BRCA2 BRIP1 BUB1 BUB1B BUB3 C4A CA4 CA8 CASK CAV1 CBS CC2D2A CDH23 CDHR1 CEP164 CEP290 CEP57 CERKL CFAP418 CHMP4B CHRDL1 CIB2
CISD2 CLIP2 CLRN1 CNBP CNGA1 CNGB1 CNGB3 COL11A1 COL18A1 COL2A1 COL4A1 COL4A3 COL4A4 COL4A5 COL7A1 COMT CPT2 CRB1 CREBBP CRPPA CRX CRYAA CRYAB CRYBA1 CRYBA2
CRYBA4 CRYBB1 CRYBB2 CRYBB3 CRYGB CRYGC CRYGD CRYGS CTC1 CTDP1 CYP1B1 CYP27A1 DHCR7 DHDDS DKC1 DMPK DOCK6 DPAGT1 DSG4 DYNC2H1 DYNC2I1 DYNC2I2 EBP ELN ELP4
EOGT EPG5 EPHA2 ERCC1 ERCC2 ERCC3 ERCC4 ERCC5 ERCC6 ERCC8 ESCO2 ETFA ETFB ETFDH EYS FAM111A FAM111B FAM161A FANCA FANCB FANCC FANCD2 FANCE FANCF FANCG
FANCI FANCL FANCM FBN1 FBXL4 FGF3 FGF5 FH FIG4 FKRP FKTN FLNB FOXC1 FOXC2 FOXE3 FSCN2 FTL FZD4 GABRD GALK1 GALT GBA2 GCM2 GDF6 GFER
GJA1 GJA3 GJA8 GJB3 GJB4 GJB6 GLA GMPPB GNAS GNPAT GP1BB GTF2H5 GTF2I GTF2IRD1 GUCA1B GUCY2D HARS1 HBB HCCS HDAC8 HDAC9 HIRA HLA-B HMX1 HSF4
HSPG2 HYCC1 IDH3B IFT27 IFT80 IKBKG IL10 IL12RB2 IL23R IMPDH1 IMPG2 INPP5E INVS IQCB1 ITM2B JAG1 JAM3 KANSL1 KCNAB2 KCNJ13 KCTD1 KIF11 KIF1B KIZ KLHL7
KLLN KRT16 KRT17 KRT6A KRT6B KRT71 KRT74 KRT81 KRT83 KRT86 LAMB2 LARGE1 LCA5 LIG4 LIMK1 LIPH LMNA LMX1B LPAR6 LRAT LRP2 LRP4 LRP5 LTBP2 LZTFL1
MAF MAK MBTPS2 MEFV MERTK MKKS MKS1 MT-CO1 MT-CO2 MT-CO3 MT-ND1 MT-ND4 MT-ND5 MT-ND6 MT-TE MT-TF MT-TH MT-TK MT-TL1 MT-TQ MT-TS1 MT-TS2 MT-TW MTAP MVK
MYH9 MYO7A NAA10 NAGA NDP NEK2 NEU1 NF2 NHP2 NHS NIPBL NMNAT1 NOD2 NOP10 NOTCH1 NOTCH2 NPHP1 NPHP3 NPHP4 NR2E3 NRL NSUN2 OAT OCLN OCRL
OFD1 OPA3 OTX2 P3H2 PAH PALB2 PAX2 PAX6 PCARE PCDH15 PDE6A PDE6B PDE6G PDZD7 PEX1 PEX10 PEX11B PEX12 PEX13 PEX14 PEX16 PEX19 PEX2 PEX26 PEX3
PEX5 PEX6 PEX7 PHF6 PHGDH PHYH PIK3CA PIK3R1 PITX2 PITX3 PLCG2 PLOD3 POLG POLR1C POLR1D POMGNT1 POMGNT2 POMK POMT1 POMT2 PQBP1 PRCD PRDM16 PROM1 PRPF3
PRPF31 PRPF4 PRPF6 PRPF8 PRPH2 PSAT1 PTCH1 PTCH2 PTEN PTH PTH1R PTPN22 PXDN RAB18 RAB3GAP1 RAB3GAP2 RAB40AL RAD21 RAD51C RB1 RBP3 RBPJ RD3 RDH12 RECQL4
RET RFC2 RGR RHO RLBP1 ROM1 RP1 RP2 RP9 RPE65 RPGR RPGRIP1 RPGRIP1L RPS6KA3 RS1 RTEL1 RXYLT1 SAG SALL1 SALL4 SC5D SDCCAG8 SDHB SDHC SDHD
SEC23A SEMA4A SIL1 SIX6 SKI SLC16A12 SLC25A4 SLC33A1 SLC4A4 SLC7A14 SLX4 SMAD4 SMARCA4 SMARCB1 SMARCE1 SMC1A SMC3 SNRNP200 SOX11 SPATA7 SRD5A3 STAT4 SUFU SUMF1 TBC1D20
TBC1D24 TBL2 TBX1 TCOF1 TCTN2 TDRD7 TERC TERT TFAP2A TGFB2 TGFBI TINF2 TLR4 TMEM216 TMEM231 TMEM67 TMEM70 TOPORS TRAPPC11 TREX1 TRIM32 TRPV4 TTC8 TUB TUBG1
TUBGCP6 TULP1 TWNK UFD1 USB1 USH1C USH1G USH2A VCAN VHL VIM VLDLR VPS13A VSX2 WDPCP WDR19 WDR35 WDR81 WFS1 WHRN WNT3 WRAP53 WRN WT1 YAP1
ZBTB20 ZNF335 ZNF513
